# ARHGEF38-IT1

Organism: Homo sapiens
Source: Enrichr library lncHUB lncRNA Co-Expression
Set type: genes whose expression correlates most with the named gene across public RNA-seq samples
Resource: https://amp.pharm.mssm.edu/lnchub/

Genes (100):
- ABCC4 (ATP binding cassette subfamily C member 4 (PEL blood group))
- ADRB1 (adrenoceptor beta 1)
- ANKRD30A (ankyrin repeat domain 30A)
- ANO7 (anoctamin 7)
- ARFGAP3 (ARF GTPase activating protein 3)
- ARFGEF3 (ARFGEF family member 3)
- ARFIP2 (ARF interacting protein 2)
- ARHGAP6 (Rho GTPase activating protein 6)
- ARHGEF38 (Rho guanine nucleotide exchange factor 38)
- C9orf152 (chromosome 9 open reading frame 152)
- CACNA1D (calcium voltage-gated channel subunit alpha1 D)
- CAMKK2 (calcium/calmodulin dependent protein kinase kinase 2)
- CANT1 (calcium activated nucleotidase 1)
- CCDC125 (coiled-coil domain containing 125)
- CCDC186 (coiled-coil domain containing 186)
- CDYL2 (chromodomain Y like 2)
- CHRNA2 (cholinergic receptor nicotinic alpha 2 subunit)
- COG3 (component of oligomeric golgi complex 3)
- CPNE4 (copine 4)
- CREB3L4 (cAMP responsive element binding protein 3 like 4)
- DHRS7 (dehydrogenase/reductase 7)
- DMXL1 (Dmx like 1)
- ELK4 (ETS transcription factor ELK4)
- ERGIC1 (endoplasmic reticulum-golgi intermediate compartment 1)
- FAAH (fatty acid amide hydrolase)
- FBXO25 (F-box protein 25)
- FOLH1 (folate hydrolase 1)
- FOXA1 (forkhead box A1)
- FOXP1 (forkhead box P1)
- GALNT7 (polypeptide N-acetylgalactosaminyltransferase 7)
- GK5 (glycerol kinase 5)
- GLB1L2 (galactosidase beta 1 like 2)
- GOLM1 (golgi membrane protein 1)
- H2AJ (H2A.J histone)
- HOXB13 (homeobox B13)
- KLK3 (kallikrein related peptidase 3)
- KLK4 (kallikrein related peptidase 4)
- LRRC26 (leucine rich repeat containing 26)
- MESP1 (mesoderm posterior bHLH transcription factor 1)
- MTREX (Mtr4 exosome RNA helicase)
- NAAA (N-acylethanolamine acid amidase)
- NAALADL2 (N-acetylated alpha-linked acidic dipeptidase like 2)
- NANS (N-acetylneuraminate synthase)
- NEDD4L (NEDD4 like E3 ubiquitin protein ligase)
- NKX3-1 (NK3 homeobox 1)
- NOTCH2NLA (notch 2 N-terminal like A)
- NWD1 (NACHT and WD repeat domain containing 1)
- OR13G1 (olfactory receptor family 13 subfamily G member 1)
- OR14A2 (olfactory receptor family 14 subfamily A member 2)
- OR51E2 (olfactory receptor family 51 subfamily E member 2)
- PABPC1L2A (poly(A) binding protein cytoplasmic 1 like 2A)
- PABPC1L2B (poly(A) binding protein cytoplasmic 1 like 2B)
- PBOV1 (prostate and breast cancer overexpressed 1)
- PDE9A (phosphodiesterase 9A)
- PDLIM5 (PDZ and LIM domain 5)
- PGM3 (phosphoglucomutase 3)
- PHOSPHO2 (phosphatase, orphan 2)
- PLPP1 (phospholipid phosphatase 1)
- PLPP6 (phospholipid phosphatase 6)
- PNPLA7 (patatin like domain 7, lysophospholipase)
- POTEG (POTE ankyrin domain family member G)
- POTEH (POTE ankyrin domain family member H)
- POTEM (POTE ankyrin domain family member M)
- POU5F2 (POU domain class 5, transcription factor 2)
- PPM1H (protein phosphatase, Mg2+/Mn2+ dependent 1H)
- PPP3CA (protein phosphatase 3 catalytic subunit alpha)
- PRAC1 (PRAC1 small nuclear protein)
- PRAC2 (PRAC2 small nuclear protein)
- PRSS48 (serine protease 48)
- RAB3B (RAB3B, member RAS oncogene family)
- RABEP2 (rabaptin, RAB GTPase binding effector protein 2)
- RDH11 (retinol dehydrogenase 11)
- RWDD2A (RWD domain containing 2A)
- SH3RF1 (SH3 domain containing ring finger 1)
- SLC30A4 (solute carrier family 30 member 4)
- SLC44A4 (solute carrier family 44 member 4)
- SLC45A3 (solute carrier family 45 member 3)
- SPDEF (SAM pointed domain containing ETS transcription factor)
- STEAP1 (STEAP family member 1)
- STEAP2 (STEAP2 metalloreductase)
- STEAP4 (STEAP4 metalloreductase)
- STX19 (syntaxin 19)
- TMEM87B (transmembrane protein 87B)
- TMPRSS2 (transmembrane serine protease 2)
- TMSB15A (thymosin beta 15A)
- TRIM36 (tripartite motif containing 36)
- TRIM68 (tripartite motif containing 68)
- TRPM4 (transient receptor potential cation channel subfamily M member 4)
- TRPV6 (transient receptor potential cation channel subfamily V member 6)
- TSPAN1 (tetraspanin 1)
- TTC6 (tetratricopeptide repeat domain 6)
- TUT7 (terminal uridylyl transferase 7)
- TXNDC16 (thioredoxin domain containing 16)
- VMP1 (vacuole membrane protein 1)
- YIPF1 (Yip1 domain family member 1)
- ZNF350 (zinc finger protein 350)
- ZNF587B (zinc finger protein 587B)
- ZNF613 (zinc finger protein 613)
- ZNF615 (zinc finger protein 615)
- ZNF761 (zinc finger protein 761)
